Organism: Mus musculus
Source: Mouse Genome Informatics, Mammalian Phenotype annotations of single-gene genotypes

Genes whose perturbation gives this phenotype (1):
- Emc10 (ER membrane protein complex subunit 10): Emc10<tm1.2Smoc>/Emc10<tm1.2Smoc> PMID:29659949

Further genes annotated to more specific terms (17):
- Atp6v1b1 (ATPase, H+ transporting, lysosomal V1 subunit B1)
- Bsnd (barttin CLCNK type accessory beta subunit)
- Ca2 (carbonic anhydrase 2)
- Cldn17 (claudin 17)
- Edn2 (endothelin 2)
- Klhl3 (kelch-like 3)
- Nos1 (nitric oxide synthase 1, neuronal)
- Oxgr1 (oxoglutarate (alpha-ketoglutarate) receptor 1)
- Scnn1g (sodium channel, nonvoltage-gated 1 gamma)
- Slc26a4 (solute carrier family 26, member 4)
- Slc26a7 (solute carrier family 26, member 7)
- Slc4a1 (solute carrier family 4 (anion exchanger), member 1)
- Slc4a4 (solute carrier family 4 (anion exchanger), member 4)
- Slc4a5 (solute carrier family 4, sodium bicarbonate cotransporter, member 5)
- Slc9a8 (solute carrier family 9 (sodium/hydrogen exchanger), member 8)
- Wnk4 (WNK lysine deficient protein kinase 4)
- Wwox (WW domain-containing oxidoreductase)

Phenotype: abnormal bicarbonate homeostasis
anomaly in the processes involved in the maintenance of an internal equilibrium of bicarbonate within the body or between a cell and its external environment; bicarbonate is a polyatomic anion with the chemical formula HCO3- that serves a crucial role in the physiological pH buffering system
Identifier: MP:0031393
Synonyms: abnormal HCO3- homeostasis; abnormal hydrogencarbonate homeostasis
Parent terms: is a abnormal ion homeostasis
Child terms with annotated genes: abnormal bicarbonate level (17)
